Organism: Homo sapiens
Source: miEAA, GO Annotations indirect mature

microRNAs (74):
- hsa-miR-548s
- hsa-miR-4687-5p
- hsa-miR-302d-3p
- hsa-miR-302b-3p
- hsa-miR-6720-3p
- hsa-miR-6855-5p
- hsa-miR-4639-3p
- hsa-miR-150-5p
- hsa-miR-302c-3p
- hsa-miR-302a-3p
- hsa-miR-3187-3p
- hsa-miR-6793-5p
- hsa-miR-4518
- hsa-miR-129-5p
- hsa-miR-4270
- hsa-miR-520d-3p
- hsa-miR-186-3p
- hsa-miR-5685
- hsa-miR-17-5p
- hsa-miR-512-3p
- hsa-miR-520g-3p
- hsa-miR-1304-3p
- hsa-miR-450a-1-3p
- hsa-miR-6513-5p
- hsa-miR-4731-5p
- hsa-miR-372-3p
- hsa-miR-588
- hsa-miR-520c-3p
- hsa-miR-3194-5p
- hsa-miR-302e
- hsa-miR-887-5p
- hsa-miR-106a-5p
- hsa-miR-3170
- hsa-miR-4252
- hsa-miR-519d-3p
- hsa-miR-5007-5p
- hsa-miR-421
- hsa-miR-520h
- hsa-miR-3940-5p
- hsa-miR-4441
- hsa-miR-5589-5p
- hsa-miR-4435
- hsa-miR-526b-3p
- hsa-miR-20a-5p
- hsa-miR-193b-5p
- hsa-miR-7151-3p
- hsa-miR-4298
- hsa-miR-6794-3p
- hsa-miR-93-5p
- hsa-miR-671-5p
- hsa-miR-520e-3p
- hsa-miR-3913-5p
- hsa-miR-4507
- hsa-miR-7155-5p
- hsa-miR-1266-5p
- hsa-miR-4536-3p
- hsa-miR-106b-5p
- hsa-miR-6821-5p
- hsa-miR-1302
- hsa-miR-373-3p
- hsa-miR-9500
- hsa-miR-4797-5p
- hsa-miR-520a-3p
- hsa-miR-6754-5p
- hsa-miR-4438
- hsa-miR-6807-5p
- hsa-miR-668-5p
- hsa-miR-4690-3p
- hsa-miR-3122
- hsa-miR-519c-3p
- hsa-miR-520b-3p
- hsa-miR-4701-5p
- hsa-miR-20b-5p
- hsa-miR-211-3p

microRNA set: generation of catalytic spliceosome for second transesterification step (GO:0000350)
